Organism: Rattus norvegicus
Source: Gene Ontology annotations
Aspect: molecular function
Evidence codes: IEA electronic annotation; ISO sequence orthology; ISS sequence or structural similarity

Genes annotated directly (1):
- Dhodh: enables, IEA; ISS; ISO

GO term: dihydroorotate dehydrogenase (quinone) activity
(S)-dihydroorotate + a quinone = orotate + a quinol.
Identifier: GO:0106430
Parent terms: is a dihydroorotate dehydrogenase activity; is a oxidoreductase activity, acting on the CH-CH group of donors, quinone or related compound as acceptor
